# MP_ABNORMAL_DOUBLE_STRAND_DNA_BREAK_REPAIR

Organism: Mus musculus
Source: MSigDB 2026.2.Mm, Mammalian Phenotype Ontology

any anomaly in the process of repair of double-strand breaks in DNA via homologous and nonhomologous mechanisms to reform a continuous DNA helix

Members (74):
- 1700028K03Rik (RIKEN cDNA 1700028K03 gene)
- Abraxas1 (BRCA1 A complex subunit)
- Ankrd31 (ankyrin repeat domain 31)
- Baz1b (bromodomain adjacent to zinc finger domain, 1B)
- Brca1 (breast cancer 1, early onset)
- Brca2 (breast cancer 2, early onset)
- Brip1 (BRCA1 interacting protein C-terminal helicase 1)
- Brme1 (break repair meiotic recombinase recruitment factor 1)
- Cep290 (centrosomal protein 290)
- Cep63 (centrosomal protein 63)
- Cpap (centrosome assembly and centriole elongation protein)
- Cul4a (cullin 4A)
- E2f1 (E2F transcription factor 1)
- Exo1 (exonuclease 1)
- Fancb (Fanconi anemia, complementation group B)
- Fen1 (flap structure specific endonuclease 1)
- Figla (folliculogenesis specific basic helix-loop-helix)
- Ggn (gametogenetin)
- Gm38999 (predicted gene, 38999)
- Gt(ROSA)26Sor (gene trap ROSA 26, Philippe Soriano)
- H3f4 (H3.4 histone, cluster member)
- Hat1 (histone aminotransferase 1)
- Helb (helicase (DNA) B)
- Hnrnpr (heterogeneous nuclear ribonucleoprotein R)
- Hormad1 (HORMA domain containing 1)
- Hsf2bp (heat shock transcription factor 2 binding protein)
- Il33 (interleukin 33)
- Ip6k2 (inositol hexaphosphate kinase 2)
- Kash5 (KASH domain containing 5)
- Lhx8 (LIM homeobox protein 8)
- Lmna (lamin A)
- M1ap (meiosis 1 associated protein)
- Mad2l2 (MAD2 mitotic arrest deficient-like 2)
- Mcm8 (minichromosome maintenance 8 homologous recombination repair factor)
- Mcmdc2 (minichromosome maintenance domain containing 2)
- Mdc1 (mediator of DNA damage checkpoint 1)
- Meiob (meiosis specific with OB domains)
- Meioc (meiosis specific with coiled-coil domain)
- Morc2b (microrchidia 2B)
- Mybl1 (Myb proto-oncogene like 1)
- Ndrg3 (N-myc downstream regulated gene 3)
- Pml (promyelocytic leukemia)
- Pnkp (polynucleotide kinase 3'- phosphatase)
- Pold3 (polymerase (DNA-directed), delta 3, accessory subunit)
- Prdm9 (PR domain containing 9)
- Prr19 (proline rich 19)
- Rad21l (RAD21-like (S. pombe))
- Rec114 (REC114 meiotic recombination protein)
- Rec8 (REC8 meiotic recombination protein)
- Redic1 (regulator of DNA class I crossover intermediates 1)
- Rif1 (replication timing regulatory factor 1)
- Scai (suppressor of cancer cell invasion)
- Setx (senataxin)
- Sod2 (superoxide dismutase 2, mitochondrial)
- Spast (spastin)
- Spata22 (spermatogenesis associated 22)
- Spdya (speedy/RINGO cell cycle regulator family, member A)
- Spo11 (SPO11 initiator of meiotic double stranded breaks)
- Stag3 (STAG3 cohesin complex component)
- Stip1 (stress-induced phosphoprotein 1)
- Syce1 (synaptonemal complex central element protein 1)
- Tdrkh (tudor and KH domain containing protein)
- Ten1 (TEN1 telomerase capping complex subunit)
- Terb2 (telomere repeat binding bouquet formation protein 2)
- Tet1 (tet methylcytosine dioxygenase 1)
- Tex15 (testis expressed gene 15 meiosis and synapsis associated)
- Tmprss12 (transmembrane (C-terminal) protease, serine 12)
- Trip13 (thyroid hormone receptor interactor 13)
- Trp53bp1 (transformation related protein 53 binding protein 1)
- Ube2b (ubiquitin-conjugating enzyme E2B)
- Xrcc5 (X-ray repair complementing 5)
- Zc3hc1 (zinc finger, C3HC type 1)
- Zcwpw1 (zinc finger, CW type with PWWP domain 1)
- Zfp541 (zinc finger protein 541)

Exact source: MP:0010948
